Gene set: Mouse 96 Sst
Species: Mus musculus
Database: Enrichr library Allen Brain Atlas 10x scRNA 2021
Set type: marker genes of a cell type
Resource: https://portal.brain-map.org/

Up-regulated or higher (2354):
0610030E20Rik, 1110019D14Rik, 1110059E24Rik, 1110059G10Rik, 1600014C10Rik, 1700066M21Rik, 1700088E04Rik, 1700123O20Rik, 1810030O07Rik, 2210408I21Rik, 2310009B15Rik, 2410004B18Rik, 2810001G20Rik, 2810049E08Rik, 3110039M20Rik, 3110040N11Rik, 4632415L05Rik, 4732463B04Rik, 4921524J17Rik, 4930453N24Rik, 4930555F03Rik, 4933406I18Rik, 4933431E20Rik, 5031415H12Rik, 5033430I15Rik,
5730409E04Rik, 6030458C11Rik, A030001D20Rik, A430046D13Rik, A530017D24Rik, A630089N07Rik, A730081D07Rik, Aasdhppt, Abca1, Abca5, Abcb1b, Abcb7, Abcb8, Abcb9, Abcc1, Abcc8, Abcd3, Abhd10, Abhd11, Abhd15, Abhd17c, Abhd18, Abhd6, Abl1, AC159282.1,
AC161165.4, Acaca, Acad11, Acbd3, Acbd5, Acer3, Ache, Acot2, Acss2, Actr6, Actr8, Acvr1, Acyp1, Adam11, Adam19, Adam9, Adamts20, Adamts6, Adck1, Adcy10, Adcy3, Adcy7, Adnp2, Adpgk, Adprh,
Adra2c, Aff2, Afg1l, Afg2a, Agbl3, Aggf1, Agl, Ago1, Ago4, Agpat3, Agps, Ahctf1, Ahsa1, AI597479, Aifm3, Aip, Ajm1, Ak3, Ak6, Akap1, Akap17b, Akr1b1, Akr1b10, Akt1s1, Aldh6a1,
Aldh7a1, Alg11, Alg14, Alg6, Alg9, Alkbh6, Als2, Alyref, Amd1, Ammecr1, Ammecr1l, Ampd2, Amy1, Amz2, Anapc1, Anapc10, Ank1, Ankmy2, Ankrd10, Ankrd13b, Ankrd13d, Ankrd26, Ankrd37, Ankrd52, Ankrd55,
Anks1, Anks3, Ano2, Ap1g1, Ap1m1, Ap1s3, Ap3b1, Ap3d1, Ap3m1, Ap3s2, Ap4e1, Ap4s1, Ap5s1, Apc2, Apex1, Apmap, Apoo, Aptx, Arf6, Arfip2, Por, Arfrp1, Arhgap12, Arhgef1, Arhgef17, Arhgef18,
Arih2, Arl6, Arl5a, Arl5b, Arl6ip4, Armc2, Armcx4, Armh3, Armh4, Arrb2, Arxes2, Asah1, Asb1, Asb3, Ascc3, Asphd1, Asrgl1, Ass1, Atad2b, Atf1, Atg10, Atg16l2, Atg2a, Atg3, Atg4b,
Atg4c, Atg5, Atl3, Atosb, Atp11a, Atp11b, Atp11c, Atp5mk, Atpaf1, Atxn2l, AU022252, AU040320, Auh, Aup1, Avl9, AW554918, Azi2, Azin2, B230217O12Rik, B3galt5, B4galnt4, B4galt2, B4galt3, B4galt4, B4galt7,
B4gat1, Babam1, Banf1, Bbs5, Bbs7, Bbx, BC003331, BC003965, BC005561, BC052040, Bcap31, Bccip, Bcl7b, Bcl7c, Bcl9, Bcor, Bdh1, Begain, Bet1, Bicd2, Bicral, Bivm, Bloc1s4, Blzf1, Bmi1,
Bmp1, Bmpr1a, Bms1, Bola1, Bola3, Borcs6, Borcs7, Bpgm, Brcc3, Brd7, Brd8, Brip1os, Brox, Brpf3, Brwd3, Bscl2, Btbd6, Btbd7, Btbd8, Btf3l4, Bud31, C030014I23Rik, C130073E24Rik, C1qtnf4, C2cd3,
Ca1, Cab39l, Cables1, Cacfd1, Calu, Camk1g, Capn10, Capn7, Capns1, Carf, Carmil3, Carnmt1, Caskin1, Cast, Cbfa2t2, Cbl, Cbx3, Cbx4, Cbx7, Ccar2, Ccdc106, Ccdc126, Ccdc149, Ccdc162, Ccdc167,
Ccdc171, Ccdc174, Ccdc184, Ccdc186, Ccdc191, Ccdc25, Ccdc28a, Ccdc28b, Ccdc34, Ccdc43, Ccdc59, Ccdc71l, Ccdc74a, Ccdc82, Ccdc85c, Ccdc90b, Ccdc91, Ccdc93, Ccm2, Ccndbp1, Ccnl1, Ccnt1, Ccser2, Cct2, Cct3,
Cct4, Cct7, Ccz1, Cd2ap, Cd2bp2, Cdc14b, Cdc34, Cdc37, Cdc42bpb, Cdk12, Cdk2ap1, Cdk2ap2, Cdk7, Cdkal1, Cdkl3, Cdkn1b, Cdo1, Cdon, Cdr2l, Cdv3, Cebpb, Cebpd, Cebpg, Cebpzos, Cenpc1,
Cenpv, Cep104, Cep126, Cep164, Cep192, Cep290, Cep295, Cep350, Cep43, Cep57, Cep70, Cep85, Cep85l, Cep95, Cep97, Cetn2, Cetn4, Cfap20dc, Cfap410, Cfap97, Cfdp1, Cgrrf1, Chac1, Chac2, Chchd7,
Chd2, Cherp, Chfr, Chic1, Chic2, Chid1, Chmp2a, Chmp2b, Chmp7, Chrac1, Chrna7, Chrnb2, Chst11, Chsy1, Chuk, Ciao1, Ciao2a, Ciao2b, Ciao3, Ciapin1, Cib2, Cic, Cirbp, Cited2, Ciz1,
Ckap4, Clcc1, Clec2l, Clgn, Clk3, Cluh, Clybl, Cmss1, Cndp2, Cnep1r1, Cnih1, Cnot1, Cnot11, Cnot12, Cnot2, Cnot3, Cnot6l, Cnpy3, Cnst, Cntfr, Cntln, Cog2, Cog4, Cog7, Colgalt1,
Commd10, Commd2, Commd7, Copb1, Copg2, Coprs, Cops5, Cops7b, Coq2, Coq3, Coq5, Coq9, Coro7, Cox10, Cox5b-ps, Cpne3, Cpsf7, Cr1l, Crbn, Creb3, Crebl2, Crebrf, Crocc, Crppa, Csad,
Csf2ra, Csnk2b, Csrnp2, Cstf2t, Cthrc1, Ctla4, Ctnnal1, Ctnnbl1, Ctps1, Ctr9, Ctsl, Cuedc1, Cuedc2, Cul4a, Cul9, Cux1, Cwc15, Cwf19l2, Cxxc4, Cyb561d1, Cyb5a, Cyb5r3, Cyp20a1, Cyp2u1, Cys1,
Cyth3, D16Ertd472e, D17H6S53E, D3Ertd751e, D430036J16Rik, D630045J12Rik, Dalrd3, Dars1, Dbndd1, Dbt, Dcaf1, Dcaf11, Dcaf12, Dcbld1, Dcbld2, Dclk2, Dcp1b, Dcp2, Dcph1, Dctn6, Dcun1d1, Dcun1d4, Dcun1d5, Ddb2, Ddhd2,
Ddost, Ddrgk1, Ddt, Ddx1, Ddx10, Ddx23, Ddx39b, Ddx41, Ddx46, Ddx47, Ddx52, Ddx54, Decr2, Dedd, Dennd2b, Dennd4b, Dennd4c, Dennd5a, Derl1, Desi1, Desi2, Dffa, Dgat1, Dgkq, Dguok,
Dhcr7, Dhdds, Dhrs1, Dhrs7b, Dhx15, Diaph2, Dip2a, Dipk1b, Dis3l, Disp1, Dkc1, Dleu7, Dlg3, Dap3, Dlx5, Dlx6, Dmac2l, Dnai4, Dnaja3, Dnaja4, Dnajb2, Dnajb5, Dnajc11, Dnajc12, Dnajc24,
Dnajc3, Dnajc9, Dpf1, Dph3, Dpm3, Dpp9, Dpy19l4, Dpy30, Dpysl4, Dr1, Dram2, Drg2, Dtx1, Dtx4, Dus3l, Dusp11, Dusp28, Dut, Dvl1, Dvl3, Dync2i1, Dynlt1a, Dzip1l, E2f3, Ebag9,
Ebna1bp2, Ece1, Echdc1, Echs1, Eda, Edc3, Edem2, Eef1d, Eef2k, Eefsec, Eeig1, Eeig2, Efcab15, Efcab6, Efna2, Efnb1, Egln2, Ehbp1l1, Ehmt2, Eid2, Eif2a, Eif2ak4, Eif2b4, Eif2s3y, Eif3e,
Eif3i, Eif4ebp2, Eif6, Elac1, Elavl1, Elf2, Emd, Emg1, Endod1, Enoph1, Entpd5, Entr1, Eny2, Epb41l4a, Epg5, Eps15l1, Epo, Ercc5, Ergic2, Erich1, Erlec1, Erlin2, Ermp1, Ern1, Erp44,
Esco1, Esd, Esrra, Etfa, Etfrf1, Eva1c, Exosc1, Exosc10, Exosc4, Ext2, Eya3, Fabp5, Faf2, Fahd1, Faim, Fam114a2, Fam120aos, Fam120c, Fam131b, Fam131c, Fam13c, Fam149a, Fam149b, Fam161b, Fam184a,
Fam20c, Fam216a, Fam219b, Fam241b, Fam3c, Fam53c, Fam78b, Fam8a1, Fam91a1, Fam98a, Fam98b, Fam98c, Fance, Fars2, Fastk, Fbh1, Fbn1, Fbrs, Fbxl18, Fbxl2, Fbxl4, Fbxo28, Fbxo45, Fbxo8, Fbxw5,
Fdft1, Fech, Fem1a, Fem1b, Fer, Fermt2, Fgd1, Fgd3, Fgfbp3, Fggy, Fh1, Fhip2a, Fhit, Fibp, Fig4, Fitm2, Fkbp15, Flcn, Flii, Flot1, Flrt3, Fmc1, Fnbp1, Foxj3, Foxo3,
Fpgt, Frat1, Frs2, Fsaf1, Fsd1, Fstl1, Fundc2, Fuom, Fxr1, Fxr2, Fzd1, G0s2, Gaa, Gab3, Gabpa, Gabrg1, Galc, Galns, Galnt11, Garre1, Gars1, Gas2, Gas2l1, Gatad2a, Gatd3a,
Gcc2, Gclm, Gdap1l1, Gdap2, Gemin5, Gemin7, Get1, Get3, Get4, Gfm1, Gfm2, Gfpt1, Gga1, Gga2, Gid4, Gid8, Gigyf1, Ginm1, Git2, Gk, Gkap1, Glb1, Glmn, Glod4, Gls2,
Glt1d1, Glt8d1, Gm10563, Gm11417, Gm12709, Gm13832, Gm13889, Gm13944, Gm14295, Gm14296, Gm14305, Gm14582, Gm15417, Gm15446, Gm16105, Gm16485, Gm16536, Gm17231, Gm19531, Gm20696, GM21798, Gm21972, Gm21992, Gm2516, GM26518,
GM26540, GM26551, Gm26691, GM26699, GM26904, GM26905, GM28285, GM28727, Gm29514, Gm2a, Gm30054, Gm31282, Gm34552, Gm36264, Gm38393, Gm38604, Gm42067, Gm43016, Gm44511, Gm45321, GM45323, Gm45341, Gm45435, Gm45495, Gm46102,
Gm48003, Gm48678, Gm48742, Gm49164, Gm49171, Gm49353, Gm5113, Gm6563, Gmds, Gnai2, Gnai3, Gne, Gnpat, Gnpda1, Gnptg, Gns, Golga1, Golga2, Golga3, Golga5, Golga7, Golph3l, Golt1b, Gpatch2, Gpatch2l,
Gpatch4, Gpcpd1, Gphr, Gpr135, Gpr137c, Gpr155, Gpr63, Gpr68, Gps1, Gpt2, Gramd1c, Gramd4, Grb10, Greb1l, Grip2, Grk6, Grpel1, Grpel2, Grsf1, Gsdme, Gspt1, Gspt2, Gstm5, Gsto1, Gtf2a1,
Gtf2a2, Gtf2b, Gtf3a, Gtf3c3, Gtf3c4, Gucy1a1, Guf1, Gxylt1, Gys1, Gzf1, H13, H1f10, H2ax, H2bc6, Hacd1, Hace1, Hadha, Hadhb, Haus2, Hbs1l, Hccs, Hcn2, Hdac11, Hdac2, Hdac3,
Hdac8, Hddc2, Hddc3, Hdhd2, Hdx, Heatr1, Heatr5b, Heatr6, Hectd1, Hemk2, Herc4, Herpud1, Herpud2, Hexa, Hexd, Hexim1, Hgsnat, Hibadh, Hif1a, Hinfp, Hip1r, Hipk1, Hjurp, Hltf, Hmces,
Hmgcl, Hmgxb3, Hmgxb4, Hmox2, Hprt1, Hsd17b10, Hsd17b7, Hsdl1, Hspa13, Hspa14, Hspbp1, Htatip2, Htatsf1, Htr4, Iars1, Iars2, Ibtk, Ica1l, Icmt, Idh3b, Idh3g, Ier3ip1, Ifrd1, Ift140, Ift172,
Ift25, Ift38, Ift46, Ift52, Igdcc4, Igfbp3, Ik, Ikbkg, Ikzf4, Ilf2, Ilf3, Ilk, Immp2l, Impdh1, Inafm2, Ing1, Ino80d, Ino80e, Inpp1, Inpp5e, Inpp5k, Insig2, Ints10, Ints12, Ints13,
Ints14, Ints2, Invs, Ipo11, Irak1, Irf2bp1, Irf2bp2, Irf3, Irs2, Ist1, Itfg2, Ivd, Izumo4, Jade2, Jag2, Jagn1, Jak2, Jkamp, Josd1, Jtb, Kansl1l, Kars1, Kat2b, Katnbl1, Katnip,
Kbtbd11, Kbtbd7, Kcnh2, Kcnj11, Kcnk1, Kctd13, Kctd2, Kctd3, Kdelr2, Kdm1a, Kdm2b, Kdm3a, Kdm5a, Keap1, Khsrp, Kif16b, Kif22, Kif2a, Kiz, Klhdc1, Klhl15, Klhl18, Klhl20, Klhl24, Klhl26,
Klhl28, Klhl42, Kmt2d, Kmt5b, Kndc1, Knop1, Kptn, Kri1, Krr1, Krt10, Lage3, Lamc1, Lamp2, Laptm4b, Lclat1, Ldlrad3, Lekr1, Letm1, Lgi3, Lgr4, Lias, Lig4, Limk2, Lims1, Lin37,
Lin52, Lman1, Lmna, Lnpk, Lnx1, Lpcat1, Lpin1, Lrba, Lrp12, Lrrc14, Lrrc20, Lrrc4, Lrrc40, Lrrc41, Lrrc47, Lrrc75b, Lrrc8d, Lrrcc1, Lrrn2, Lrrtm2, Lsm12, Lsm2, Lsm4, Lsm5, Lsm6,
Lsm8, Ltn1, Lyrm1, Lyrm2, Lyrm4, Lyrm9, Lysmd2, Lztfl1, Maco1, Macroh2a2, Maf1, Mafg, Mageh1, Magt1, Malsu1, Map2k5, Map3k10, Map3k12, Map3k3, Map3k4, Map4k2, Mapk8ip1, MARC2, Marchf4, Marf1,
Mast1, Matcap1, Mau2, Maz, Pcm1, Mbd2, Mbtps2, Mccc1, Mccc2, Mcl1, Mcph1, Mdh2, Mdn1, Mecr, Med1, Med19, Med21, Med31, Med6, Med9, Mei4, Meis3, Mepce, Mesd, Metap1,
Mettl17, Mettl27, Mettl28, Mettl8, Mex3c, Mfap1a, Mfap3l, Mfn1, Mfn2, Mfsd11, Mgrn1, Mid1, Mid2, Mideas, Mief1, Mier3, Minar2, Mipep, Mipol1, Mis12, Mknk2, Mkrn2, Mlh3, Mllt1, Mlst8,
Mlx, Mmab, Mmadhc, Mmd2, Mmgt1, Mmp24, Mob2, Mocs2, Mon2, Mospd3, Mpdu1, Mphosph10, Mphosph6, Mphosph8, Mphosph9, Mpnd, Mpv17, Mrm3, Mroh1, Mroh5, Mrpl1, Mrpl10, Mrpl17, Mrpl23, Mrpl34,
Mrpl36, Mrpl38, Mrpl40, Mrpl42, Mrpl44, Mrpl47, Mrpl49, Mrpl50, Mrpl51, Mrpl52, Mrpl58, Mrps18c, Mrps2, Mrps25, Mrps34, Mrps28, Mrps5, Mrrf, Mrs2, Msantd2, Msantd3, Msh2, Msl1, Msmo1, Msrb2,
Mta1, Mta3, Mtfr1l, Mthfd2, Mthfd2l, Mthfs, Mthfsl, Mtmr1, Mtmr6, Mtmr7, Mtor, Mtpap, Mtss1, Mttp, Mul1, Mvb12a, Mydgf, Myef2, Myef2l, Mynn, Myo3a, Mysm1, Mzf1, N4bp1, Naa30,
Naa35, Naa40, Nacc1, Naf1, Nanos1, Nars2, Naxd, Naxe, Nbeal1, Ncaph2, Ncbp2, Nck1, Ncln, Ncoa6, Ncor2, Ncstn, Ndc1, Ndfip1, Ndn, Ndufa12, Ndufa3, Ndufaf2, Ndufaf3, Ndufaf5, Ndufaf6,
Ndufaf8, Ndufb11, Ndufb6, Ndufb8, Ndufs3, Ndufs5, Ndufs8, Ndufv2, Nectin1, Nek1, Nek9, Nelfa, Nelfb, Nelfe, Net1, Neu1, Nexmif, Nfic, Nfkb1, Nfkbil1, Nfrkb, Nfu1, Nfyc, Ngly1, Nhlrc2,
Nifk, Ninj1, Ninl, Nipa1, Nipal3, Nit1, Nkrf, Nmd3, Nme7, Nmrk1, Noazfp, Noc2l, Nol11, Nol8, Nolc1, Nop56, Nop58, Nopchap1, Npc1, Npffr1, Nphp4, Nprl3, Nr1h2, Nr2c2, Nr6a1,
Nrbf2, Nrbp1, Nrip2, Nsa2, Nsg2, Nsmce2, Nsun3, Nt5c, Nt5c2, Nt5m, Ntan1, Ntmt1, Nucleolin, Nudcd1, Nudt11, Nudt16l1, Nudt18, Nudt21, Nudt9, Nufip2, Numa1, Nup107, Nup155, Nup50, Nup93,
Nus1, Nxpe3, Nxpe4, Nxt2, Nyap1, Ocrl, Odf2l, Ogdhl, Ogfr, Omg, Opa1, Ophn1, Oprl1, Oprm1, Orc3, Orc4, Orc6, Ormdl2, Ormdl3, Osbpl11, Osbpl2, Osbpl7, Oscp1, Osgin2, Ost4,
Ostc, Otub2, Otud5, Otulin, Oxa1l, P3h3, P4htm, Pabpc4, Pacrg, Paf1, Paics, Paip2b, Pank3, Pank4, Papolg, Papss1, Paqr3, Paqr4, Paqr7, Pard3, Parl, Parn, Parp1, Parva, Patj,
Patz1, Paxip1, Paxx, Pbdc1, Pbx4, Pcbp1, Pced1b, Pcf11, Pcgf6, Pcnx4, Pcolce2, Pcsk2os1, Pcx, Pcyt1a, Pcyt1b, Pdcd5, Pdcd6ip, Pde1b, Pdgfa, Pdk2, Pdpr, Pdss1, Pdss2, Pdzd8, Pef1,
Pex13, Pex14, Pex2, Pex3, Pex7, Pfas, Pfkl, Pgap4, Pgd, Pgm1, Pgs1, Phaf1, Phb1, Phb2, Phc1, Phf12, Phf13, Phf2, Phf6, Phf8, Phka1, Phkb, Phospho2, Phyh, Pias4,
Pigb, Pigg, Pigk, Pigs, Pigu, Pik3c2a, Pik3c2b, Pik3c3, Pik3r4, Pip4k2b, Pip4p2, Pisd, Pitpnm1, Pla2g12a, Plaa, Plbd2, Plcg1, Plekhj1, Plgrkt, Plpbp, Plpp7, Plppr3, Plscr4, Plvap, Pmpca,
Pmvk, Pnma3, Pnma8c, Pno1, Pnpla6, Pnpla8, Pnpo, Pnrc1, Pnrc2, Pofut1, Pofut2, Pogk, Poglut1, Pola1, Pold4, Poldip3, Polg, Polr1h, Polr2c, Polr2d, Polr2e, Polr2h, Polr3c, Polr3d, Polr3e,
Polr3f, Polr3gl, Pomk, Porcn, Pou2f1, Ppa1, Ppfia1, Ppib, Ppid, Ppif, Ppil3, Ppm1g, Ppp1r10, Ppp1r12c, Ppp1r15b, Ppp1r16a, Ppp1r3e, Ppp2r2a, Ppp2r3a, Ppp2r3c, Ppp2r5d, Ppp4c, Ppp4r3a, Ppp6c, Ppp6r1,
Ppp6r2, Ppp6r3, Pqbp1, Prcc, Prcp, Prdm15, Prdx3, Prelid3b, Prepl, Prim2, Prkab2, Prkag1, Prkcsh, Pkd2, Prkdc, Prkra, Prmt1, Prmt3, Prmt5, Proser1, Prpf18, Prpf3, Prpf8, Prps2, Prpsap1,
Prpsap2, Prr12, Prr14l, Prr3, Prune1, Prxl2c, Psen1, Psma3, Psma4, Psma5, Psmb2, Psmb6, Psmc6, Psmd11, Psmd13, Psmd14, Psmd2, Psmd3, Psmd5, Psmd9, Psme3, Psmg4, Ptcd2, Ptcd3, Ptch1,
Ptdss2, Pgf, Ptgr3, Ptpa, Ptpn5, Pttg1, Pus10, Pus7, Pwwp2a, Pwwp2b, Pxdc1, Pygo2, Pym1, Pyurf, Qpctl, Qrfpr, Qrsl1, Qsox1, Rab18, Rab21, Rab23, Rab26os, Rab27a, Rab33b, Rab39a,
Rab39b, Rab3gap2, Rab5a, Rab8a, Rab9, Rab9b, Rabggtb, Rabif, Rabl2, Rac3, Rack1, Rad17, Rad21, Rad23a, Ralb, Ralgapb, Ramp2, Ranbp1, Ranbp10, Ranbp17, Ranbp3, Ranbp6, Rangrf, Rap1b, Rap2c,
Rapgef4os1, Rars2, Rasa2, Rasgef1c, Rassf5, Rbbp9, Rbck1, Rbfa, Rbl2, Rbm17, Rbm27, Rbm28, Rbm33, Rbm34, Rbm4b, Rbm7, Rbmx, Rbmxl1, Rbsn, Rcbtb1, Rcc1, Rcl1, Rcor1, Rcor3, Rdh11,
Rdh13, Rdh14, Rdx, Recql5, Reps1, Retreg3, Rfc2, Rgmb, Rhbdd2, Rhbdd3, Rhno1, Rhobtb1, Ric8b, Rida, Rimklb, Ring1, Riok2, Rit1, Rlim, Rmnd1, Rnf103, Rnf121, Rnf141, Rnf168, Rnf2,
Rnf20, Rnf214, Rnf216, Rnf24, Rnf32, Rnf44, Rnft1, Ro60, Rpain, Rpe, Rpf2, Rpgr, Rpgrip1, Rpl23a, Rpl36a-ps1, Rpl36al, Rpl7a-ps5, Rpp14, Rpp21, Rprd1b, Rprd2, Rps13, Rps18-ps6, Rps19bp1, Rps21,
Rps27l, Rps6kb2, Rps6kc1, Rps6kl1, Rragb, Rragc, Rsbn1, Rsf1, Rtf2, Rubcn, Rufy2, Rundc1, Rusc2, Rwdd4a, Rxra, Rxrb, Rybp, S100pbp, S2bpcox16, Sacm1l, Safb, Safb2, Sall2, Samd10, Samd4b,
Samm50, Sap18, Sap30, Sar1a, Sar1b, Sarm1, Saxo2, Sbds, Sbf1, Sbk1, Sbno2, Scaf1, Scaf11, Scap, Sccpdh, Scfd1, Scfd2, Scly, Scn9a, Scrn3, Scrt2, Scyl2, Sde2, Sdf2, Sdhaf2,
Sec16a, Sec22b, Sec22c, Sec23b, Sec23ip, Sec24c, Sec31a, Sec61b, Sec61bl, Sec61g, Seh1l, Selenoi, Sema4g, Sema6c, Senp3, Senp5, Senp7, Senp8, Sephs2, Septin1, Serf1, Sertad4, Sesn1, Sestd1, Setd2,
Setdb1, Sf3b2, Sap130, Sf3b5, Sfxn1, Sfxn4, Sgcb, Sgce, Sgsm2, Sgsm3, Sgtb, Sh2b1, Sh3yl1, Sharpin, Shd, Shfl, Siah1a, Sigmar1, Sike1, Simc1, Sirt2, Sirt3, Sirt5, Sirt7, Siva1,
Skic2, Skic3, Slc10a7, Slc16a1, Slc19a2, Slc20a2, Slc24a5, Slc25a1, Slc25a13, Slc25a14, Slc25a19, Slc25a25, Slc25a26, Slc25a28, Slc25a32, Slc25a39, Slc25a40, Slc25a46, Slc25a53, Slc29a4, Slc2a8, Slc30a1, Slc30a7, Slc30a9, Slc31a1,
Slc33a1, Slc35a1, Slc35a4, Slc35a5, Slc35b3, Slc35b4, Slc35e1, Slc35e3, Slc35f3, Slc35f5, Slc35f6, Slc35h1, Slc36a4, Slc37a3, Slc38a12, Slc38a2, Slc38a7, Slc39a1, Slc39a14, Slc39a3, Slc39a9, Slc3a2, Slc45a1, Slc4a7, Slc5a5,
Slc66a2, Slc6a9, Slc71a2, Slc7a6, Slc9a1, Slc9a6, Slc9a8, Slc9d1, Slf2, Slitrk2, Slitrk4, Slmap, Slu7, Slx1b, Slx4ip, Slx9, Smad2, Smarca1, Smarce1, Smc3, Smc5, Smim11, Smim19, Smim20, Smim8,
Smndc1, Smoc1, Smpd4, Snap23, Snap29, Snapc1, Snapin, Snrnp25, Snrpb, Snrpd1, Snrpf, Snrpn, Snx11, Snx14, Snx15, Snx17, Snx19, Snx2, Snx24, Snx25, Snx29, Snx32, Snx4, Snx5, Snx6,
Acat2, Sorbs2os, Sos1, Sox12, Sox5os4, Sp3, Sp3os, Sp4, Sp9, Spag7, Spart, Spata2, Spen, Spg11, Sphk2, Spink10, Spopl, Sppl2a, Spr, Spry4, Spryd3, Sptb, Sptlc1, Spty2d1, Sqle,
Srd5a3, Srek1ip1, Srm, Srp68, Srprb, Srsf12, Srsf6, Ssh1, Ssh3, Ssr2, Ssr4, St3gal3, St6galnac4, St8sia4, Stam2, Stard3, Stard9, Stat3, Stat5b, Stimate, Stk10, Stk16, Stk38, Stk38l, Stk4,
Stmp1, Stn1, Strada, Stradb, Strip1, Stt3a, Stx3, Stx4a, Stx8, Stxbp4, Suclg1, Suco, Sumf2, Supt16, Supt20, Supt3, Supt4a, Suz12, Svbp, Svip, Swt1, Sympk, Syngap1, Syt14, Syt3,
Syvn1, Szrd1, Tab2, Tab3, Tada1, Tada3, Taf1, Taf10, Taf12, Taf15, Taf1d, Taf5l, Taf6, Taf9b, Tagap1, Tank, Tars2, Tasor2, Tasp1, Tatdn2, Tatdn3, Tbc1d1, Tbc1d12, Tbc1d15, Tbc1d16,
Tbc1d20, Tbc1d22b, Tbc1d24, Tbc1d32, Tbc1d8, Tbc1d9, Tbcb, Tbcd, Tbce, Tbkbp1, Tbl2, Tcea1, Tceal1, Tceal6, Tcf3, Tcof1, Tcp11l1, Tcta, Tcte2, Tdrd3, Telo2, Tent2, Tent4a, Polk, Tesk1, Tet2,
Tex261, Tfam, Tfb2m, Tfdp1, Tfdp2, Tfg, Tfip11, Tfpt, Tfrc, Tgfb3, Tgfbrap1, Thada, Thap1, Thap12, Thap7, Thbs3, Them4, Thoc2l, Thumpd1, Thyn1, Timm10, Timm23, Timm44, Timm8a1, Timmdc1,
Tipin, Tk2, Tlcd3a, Tle1, Tlk2, Tm9sf4, Tmc7, Tmco1, Tmed10, Tmed4, Tmed7, Tmem106c, Tmem115, Tmem120b, Tmem121, Tmem126a, Tmem127, Tmem128, Tmem131l, Tmem14c, Tmem160, Tmem161a, Tmem161b, Tmem165, Tmem167b,
Tmem18, Tmem185a, Tmem19, Tmem192, Tmem205, Tmem214, Tmem216, Tmem218, Tmem229a, Tmem237, Tmem240, Tmem243, Tmem248, Tmem25, Tmem250, Tmem255a, Tmem258, Tmem259, Tmem260, Tmem263, Tmem268, TMEM28, Tmem35a, Tmem41b, Tmem43,
Tmem59l, Tmem60, Tmem63b, Tmem63c, Tmem68, Tmem70, Tmem80, Tmem87b, Tmem9, Tmem91, Tmprss15, Tmt1a, Tmub2, Tnfaip8l1, Tnpo3, Topors, Tor1a, Tor1aip2, Tox2, Tpd52l2, Tpgs1, Tpp2, Tprkb, Tpst1, Tpst2,
Trafd1, Tram1, Tram1l1, Trappc10, Trappc11, Trappc12, Trappc13, Trappc2b, Trappc5, Trappc8, Triap1, Trim24, Trim28, Trim3, Trim66, Trip11, Trmt1l, Trnt1, Tro, Trpc4ap, Trpm2, Trpm4, Tsen15, Tsen2, Tsfm,
Tspan12, Tspyl2, Tspyl3, Tsr3, Tstd3, Ttc17, Ttc21b, Ttc39b, Ttc39c, Ttc5, Ttc8, Ttc9c, Ttll1, Ttll5, Ttyh3, Tubb2b, Tubg2, Tubgcp2, Tubgcp3, Tubgcp4, Tubgcp5, Tufm, Tulp3, Tusc1, Tvp23a,
Tvp23b, Twf1, Twsg1, Txlng, Txn1, Txndc11, Txndc12, Txndc15, Txndc16, Txndc5, Txndc9, Txnl1, Txnl4b, Txnrd1, Uba5, Uba6, Ubac1, Ubc, Ube2a, Ube2f, Ube2g2, Ube2i, Ube2j2, Ube2z, Ube3b,
Ube4a, Ube4bos1, Ubfd1, Ublcp1, Ubp1, Ubr7, Ubxn1, Ubxn2a, Ubxn6, Ubxn7, Uchl3, Ufsp2, Ugcg, Ugdh, Uggt1, Ugp2, Uimc1, Unc119b, Unc45a, Unk, Unkl, Upf1, Upf3b, Uqcc1, Uqcc5,
Urgcp, Uri1, Usp1, Usp13, Usp14, Usp19, Usp21, Usp3, Usp36, Usp37, Usp40, Usp48, Usp53, Usp8, Utp25, Utp3, Utp4, Utp6, Vamp7, Vbp1, Vcf2, Vegfa, Vezt, Vhl, Vipas39,
Virma, Vma12, Vps11, Vps33a, Vps35l, Vps36, Vps37d, Vps39, Vps52, Vps72, Vrk3, Vstm2l, Vta1, Vwa5b2, Vwa8, Washc1, Washc4, Washc5, Wbp1, Wdfy2, Wdpcp, Wdr11, Wdr12, Wdr20, Wdr41,
Wdr45b, Wdr5, Wdr59, Wdr70, Wdr75, Wdr77, Wdtc1, Whrn, Wipf2, Wipi1, Wipi2, Wnk3, Wrn, Wrnip1, Wtap, Xbp1, Xiap, Xk, Xlr5a, Xpa, Xpnpep1, Xpo6, Xpot, Xrcc4, Xrn2,
Xxylt1, Yae1d1, Yeats2, Yipf3, Yipf4, Ypel4, Ypel5, Yrdc, Ythdc1, Ythdf1, Ythdf3, Zbtb14, Zbtb4, Zbtb41, Zbtb47, Zc3h12c, Zc3h13, Zc3h4, Zcchc4, Zcchc8, Zcchc9, Zdhhc15, Zdhhc18, Zdhhc24, Zdhhc4,
Zdhhc5, Zdhhc6, Zdhhc7, Zdhhc9, Zfand2b, Zfand4, Zfp1, Zfp1006, Zfp112, Zfp12, Zfp141, Zfp157, Zfp160, Zfp169, Zfp2, Zfp236, Zfp239, Zfp24, Zfp251, Zfp275, Zfp277, Zfp280c, Zfp280d, Zfp287, Zfp292,
Zfp318, Zfp319, Zfp329, Zfp341, Zfp362, Zfp367, Zfp385a, Zfp386, Zfp397, Zfp40, Zfp408, Zfp414, Zfp422, Zfp426, Zfp444, Zfp518a, Zfp523, Zfp560, Zfp57, Zfp607b, Zfp609, Zfp618, Zfp62, Zfp622, Zfp637,
Zfp639, Zfp655, Zfp664, Zfp668, Zfp672, Zfp68, Zfp692, Zfp711, Zfp715, Zfp719, Zfp738, Zfp74, Zfp746, Zfp777, Zfp780b, Zfp799, Zfp800, Zfp81, Zfp810, Zfp821, Zfp871, Zfp874a, Zfp931, Zfp933, Zfp942,
Zfp943, Zfp944, Zfp945, Zfp948, Zfp949, Zfr2, Zfyve1, Zfyve27, Zkscan16, Zmat1, Zmat3, Zmynd19, Znfx1, Znhit2, Znrd2, Znrf2, Znrf3, Sp2, Zrsr2-ps1, Zscan26, Zswim1, Zswim8, Zup1, Zxdb, Zxdc, Zyx,
Zzz3

Down-regulated or lower (119):
Hivep2, Mdh1, Gabbr2, Stmn1, Sh3bgrl3, Dnajc6, Mapk10, Kifap3, Rpl27-ps3, Trim37, Arl6ip1, Nsf, Otud7a, D8Ertd738e, Olfm1, Nckap1, Tmx4, Mt3, Rplp0, Rpl28, Hsbp1, Rpl17, Apba2, Tle5, Ube2e2,
Pnisr, Lrp1b, Ank3, Eml6, Rpl37a, Pfn2, Klc1, Rims2, Nptn, Nrg1, G3bp2, Rac1, Rpl37, Sptbn1, Synj1, Hnrnpa1, Atp5f1e, Taf1c, Mbnl2, Matr3, Rps6, Scn2a, Olig1, Tppp, Camk2a,
Eef2, Ppfia2, Pde4dip, Ppm1e, Rps18, Fbxw7, Cnot6, Svop, Faim2, Stau2, Rpl11, Ptprs, Rpl34, Cox7a2l, Pcbp2, Pacsin1, Ppp2r2c, Macf1, Tcaf1, Map1lc3a, Prkcb, Kcnd2, Atxn7l3b, Rpl18, Snx3,
Dab1, Tmem178b, Rab14, Sobp, Dynll1, Hnrnpk, Rere, Tra2a, Rgs7, Clip3, Acadl, Ogt, Cttnbp2, Ubn2, Cox6c, Pgm2l1, Mycbp2, Spop, Cisd1, Wdr89, Emc10, Add1, Srrm2, Arf1, Bmerb1,
Cacnb4, Rpl10a, Timm13, Ndufa2, Hspa8, Tspan5, mt-Co2, Gm10073, Timm8b, Rpl8, Tnik, Scn1b, Ina, Brk1, Pde10a, Plppr4, Rpsa, Ptms, Oip5os1
